Organism: Homo sapiens
Source: Rat Genome Database disease ontology annotations
Evidence codes: EXP inferred from experiment; IAGP association of genotype and phenotype; ISS sequence or structural similarity

Genes annotated directly (2):
- ACADL: ISS from MouseDO
- ACADVL: EXP from CTD PMID:20060901; IAGP from ClinVar; IAGP from OMIM; 55 more

Disease: very long chain acyl-CoA dehydrogenase deficiency
A lipid metabolism disorder that is characterized by deficiency of the enzyme very long chain acyl-CoA dehydrogenase that results in the inability to convert very long chain fatty acids.
Identifier: DOID:0080155
Synonyms: ACADVL; ACADVLD; ACADVL-RELATED DISORDER; deficiency of very long-chain Acyl-CoA dehydrogenase; very long-chain Acyl Coenzyme A dehydrogenase deficiency; VLCAD-C
Parent terms: is a muscular disease; is a lipid metabolism disorder; is a mitochondrial metabolism disease
